Relations of Homo sapiens MAP1LC3C in curated interaction databases, through Pathway Commons

MAP1LC3C interacts with ACTA2 (IntAct/BioGRID) [PMID 26186194, 28514442, 33961781]; AMBRA1 (BioGRID) [PMID 30217973]; ANK2 (BioGRID) [PMID 29867141]; ANK3 (BioGRID) [PMID 29867141]; ANKFY1 (IntAct) [PMID 20562859]; APOBEC3B (IntAct) [PMID 20562859]; APPL1 (IntAct) [PMID 37219487]; ATG10 (IntAct) [PMID 20562859]; ATG101 (IntAct/DIP/BioGRID) [PMID 20562859, 24290141]; ATG13 (IntAct/DIP/BioGRID) [PMID 20562859, 23043107, 24290141, 28253953]; ATG16L1 (IntAct/BioGRID) [PMID 20562859]; ATG2A (IntAct) [PMID 20562859]; ATG3 (IntAct/BioGRID) [PMID 20562859]; ATG4B (IntAct/BioGRID) [PMID 20562859, 28287329, 31857374, 32296183]; ATG5 (IntAct/BioGRID) [PMID 20562859]; ATG7 (IntAct/BioGRID) [PMID 20562859, 31857374]; ATXN3 (BioGRID) [PMID 31625269]; BIRC6 (BioGRID) [PMID 31692446]; CALCOCO1 (BioGRID) [PMID 31971854]; CALCOCO2 (IntAct/BioGRID) [PMID 23022382, 25771791, 26451915, 30679426, 32296183, 33723372]; CAPN3 (IntAct/BioGRID) [PMID 32296183]; CCPG1 (BioGRID) [PMID 31006538]; CCT2 (BioGRID) [PMID 35366418]; CCT3 (BioGRID) [PMID 35366418]; CCT6A (BioGRID) [PMID 35366418].
MAP1LC3C interacts with CDC37 (IntAct) [PMID 37219487]; CLINT1 (IntAct) [PMID 20562859]; CUL3 (BioGRID) [PMID 25684205]; DNAAF4 (IntAct) [PMID 20562859]; FNBP1 (IntAct) [PMID 20562859]; FNIP1 (IntAct) [PMID 20562859]; FYCO1 (IntAct/BioGRID) [PMID 20562859, 31857374]; GABARAP (IntAct/BioGRID) [PMID 20562859]; GABARAPL2 (IntAct/BioGRID) [PMID 20562859]; GMEB2 (IntAct/BioGRID) [PMID 32296183]; GYS1 (IntAct) [PMID 20562859]; HADHB (IntAct) [PMID 20562859]; HNRNPA2B1 (IntAct) [PMID 20562859]; HSPA9 (BioGRID) [PMID 35366418]; IPO5 (IntAct) [PMID 20562859]; IRGM (BioGRID) [PMID 22174682]; ITGB3 (IntAct) [PMID 33436498]; KBTBD6 (IntAct/BioGRID) [PMID 20562859, 25684205]; KBTBD7 (IntAct/BioGRID) [PMID 20562859, 25684205]; LACRT (IntAct) [PMID 20562859]; LAT (IntAct/BioGRID) [PMID 32296183]; LMNB1 (IntAct/DIP/BioGRID) [PMID 26524528]; MEFV (BioGRID) [PMID 26347139]; MISP (IntAct/BioGRID) [PMID 32296183]; MOAP1 (BioGRID) [PMID 33783314].
MAP1LC3C interacts with MTX1 (BioGRID) [PMID 29149599, 34037656]; NBR1 (IntAct/BioGRID) [PMID 19250911, 20562859]; NCOA7 (IntAct) [PMID 20562859]; NCOR1 (IntAct) [PMID 37219487]; NEDD4 (IntAct/BioGRID) [PMID 20562859, 29251248]; NEK9 (IntAct) [PMID 20562859]; NIPBL (IntAct) [PMID 37219487]; NIPSNAP2 (IntAct) [PMID 20562859]; NSMAF (IntAct) [PMID 20562859]; OPRM1 (IntAct/BioGRID) [PMID 32296183]; OPTN (IntAct/BioGRID) [PMID 26451915, 37219487]; PAICS (BioGRID) [PMID 29149599]; PCM1 (IntAct) [PMID 28712572]; PDCD6IP (IntAct) [PMID 20562859]; PDLIM1 (IntAct) [PMID 37219487]; PIK3C3 (IntAct/BioGRID) [PMID 20562859]; PIK3R4 (BioGRID) [PMID 20562859]; PRKAR1A (IntAct) [PMID 20562859]; RABGAP1 (IntAct) [PMID 20562859]; RASSF1 (IntAct) [PMID 20562859]; RASSF5 (IntAct) [PMID 20562859]; RB1CC1 (IntAct/DIP/BioGRID) [PMID 20562859, 24290141, 28253953]; RHOXF1 (IntAct/BioGRID) [PMID 32296183]; RNF123 (IntAct) [PMID 20562859]; RUFY4 (IntAct/BioGRID) [PMID 32296183].
MAP1LC3C interacts with SAFB2 (IntAct) [PMID 20562859]; SAMM50 (BioGRID) [PMID 34037656]; SF3A1 (IntAct/BioGRID) [PMID 20562859]; SQSTM1 (IntAct/BioGRID) [PMID 19250911, 20562859, 24668264, 29149599, 29426817, 31006538 and 5 more]; STK3 (IntAct/BioGRID) [PMID 20562859, 31857374]; STK4 (IntAct) [PMID 20562859]; STX17 (BioGRID) [PMID 31857374]; TAX1BP1 (IntAct/BioGRID) [PMID 23209807, 26451915, 32296183]; TBC1D15 (IntAct) [PMID 20562859]; TBC1D25 (IntAct/BioGRID) [PMID 32296183]; TBC1D2B (IntAct) [PMID 20562859]; TCP1 (BioGRID) [PMID 35366418]; TECPR2 (IntAct) [PMID 20562859]; TFCP2 (IntAct/BioGRID) [PMID 20562859]; TNIP1 (IntAct/BioGRID) [PMID 32296183]; TP53INP1 (IntAct/BioGRID) [PMID 32296183]; TRIM21 (BioGRID) [PMID 26347139]; TRIM32 (BioGRID) [PMID 31685529]; TSR2 (IntAct/BioGRID) [PMID 32296183]; UBA5 (IntAct) [PMID 20562859]; UBC (BioGRID) [PMID 28404643]; ULK1 (IntAct/DIP/BioGRID) [PMID 20562859, 23043107, 24290141, 28253953]; USP11 (IntAct/BioGRID) [PMID 20562859]; WDFY3 (IntAct/BioGRID) [PMID 24668264]; WDR81 (BioGRID) [PMID 28404643].
MAP1LC3C interacts with ZNF24 (IntAct/BioGRID) [PMID 32296183].